Kinase: GRK6 (G protein-coupled receptor kinase 6)
Species: Homo sapiens
Database: KEA3, NetworKIN library
Content: substrates predicted by NetworKIN

Predicted substrates (24):
ADCY2, ADRA1B, ADRB1, ADRB2, ARRB1, ARRB2, BDKRB2, CCR1, CCR10, CCR5, CCR7, CXCR2, DVL2, EDNRA, F2R, FSHR, GNAQ, LTB4R, NHERF1, PLEK, RAB4A, RHO, SNCA, SNCG
